phosphopyruvate hydratase activity
Mus musculus, Gene Ontology annotations

Catalysis of the reaction: 2-phospho-D-glycerate = phosphoenolpyruvate + H2O.

Identifier: GO:0004634
Synonyms: 2-phospho-D-glycerate-hydrolase activity
Parent terms: is a hydro-lyase activity
Aspect: molecular function
Evidence codes: IBA biological aspect of ancestor; IDA direct assay; IEA electronic annotation; IMP mutant phenotype; ISO sequence orthology; ISS sequence or structural similarity

Genes annotated directly (4):
- Eno1 (enolase 1, alpha non-neuron): enables, IDA (part of glycolytic process) PMID:23446454; IMP (part of gluconeogenesis) PMID:30679508; IMP PMID:30679508; IDA PMID:7323947; 4 more
- Eno2 (enolase 2, gamma neuronal): enables, IEA; ISS; IBA; ISO
- Eno3 (enolase 3, beta muscle): enables, IDA (occurs in heart) PMID:17023274; IDA PMID:9169614; IEA; ISS; 3 more
- Eno4 (enolase 4): enables, IMP (occurs in sperm) PMID:23446454; IEA; IBA
